Treacher Collins syndrome
Mus musculus, Rat Genome Database disease ontology annotations

A syndrome that is characterized by bilateral and symmetric downslanting palpebral fissures, malar hypoplasia, micrognathia, and external ear abnormalities.

Identifier: DOID:2908
Synonyms: Franceschetti syndrome; Mandibulofacial Dysostosis (MFD1); MFD1; TCS
Parent terms: is a autosomal dominant disease; is a syndrome; is a Mandibulofacial Dysostosis
Child terms with annotated genes: Treacher Collins syndrome 1 (2); Treacher Collins syndrome 2 (1); Treacher Collins syndrome 3 (1); Treacher Collins syndrome 4 (1)
Evidence codes: IAGP association of genotype and phenotype; ISO sequence orthology

Genes annotated directly (2):
- Polr1d (polymerase (RNA) I polypeptide D): ISO from ClinVar
- Tcof1 (treacle ribosome biogenesis factor 1): IAGP from MouseDO; ISO from ClinVar PMID:22317976; ISO PMID:9096354

Further genes annotated to more specific terms (3):
- Polr1b (polymerase (RNA) I polypeptide B)
- Polr1c (polymerase (RNA) I polypeptide C)
- Tgm1 (transglutaminase 1, K polypeptide)
